CoA hydrolase activity (GO:0016289)
Homo sapiens, miEAA, GO Annotations indirect mature

microRNAs (2):
hsa-miR-16-5p, hsa-miR-335-5p
